# Unchar-8 iModulon

Organism: Pseudomonas syringae pv. tomato DC3000
Source: iModulonDB, dataset modulome
Method: independent component analysis of an RNA expression compendium
Expression variance explained: 1.45%

Member genes:
- PSPTO_0154: DUF1161 domain-containing protein [Function unknown]
- PSPTO_0220: hypothetical protein
- copZ (PSPTO_0752): heavy-metal-associated domain-containing protein [Energy production and conversion]
- PSPTO_RS04130: transposase [Replication, recombination and repair]
- rpsT (PSPTO_0802): 30S ribosomal protein S20 [Translation, ribosomal structure and biogenesis]
- PSPTO_0931: hypothetical protein
- ispE (PSPTO_1105): 4-(cytidine 5'-diphospho)-2-C-methyl-D-erythritol kinase [Nucleotide transport and metabolism]
- PSPTO_1201: YXWGXW repeat-containing protein [Function unknown]
- PSPTO_1274: cold-shock protein [Transcription]
- rplS (PSPTO_1476): 50S ribosomal protein L19 [Translation, ribosomal structure and biogenesis]
- PSPTO_1596: CsbD family protein
- PSPTO_RS08610: DUF1534 domain-containing protein
- PSPTO_RS29880: hypothetical protein
- PSPTO_2054: PLDc N-terminal domain-containing protein [Function unknown]
- oprI (PSPTO_2272): hypothetical protein [Function unknown]
- rmf (PSPTO_2310): ribosome modulation factor [Translation, ribosomal structure and biogenesis]
- PSPTO_2315: YggL family protein [Function unknown]
- PSPTO_2375: lipoprotein [Cell wall/membrane/envelope biogenesis]
- PSPTO_2376: cold-shock protein [Transcription]
- PSPTO_2531: hypothetical protein
- PSPTO_2683: hypothetical protein
- PSPTO_2692: hypothetical protein
- PSPTO_5642: hypothetical protein
- PSPTO_3174: DUF883 family protein [Function unknown]
- PSPTO_3175: hypothetical protein
- PSPTO_3645: YbaB/EbfC family nucleoid-associated protein [Function unknown]
- PSPTO_RS20455: hypothetical protein
- PSPTO_3985: protein SlyX [Function unknown]
- PSPTO_4016: hypothetical protein
- PSPTO_RS20840: DUF1654 domain-containing protein
- PSPTO_RS21175: DUF1534 domain-containing protein
- PSPTO_4159: bacterioferritin-associated ferredoxin [Inorganic ion transport and metabolism]
- bfr (PSPTO_4160): bacterioferritin [Inorganic ion transport and metabolism]
- PSPTO_RS22755: IS66 family transposase [Replication, recombination and repair]
- secG (PSPTO_4493): preprotein translocase subunit SecG [Intracellular trafficking, secretion, and vesicular transport]
- tpiA (PSPTO_4494): triose-phosphate isomerase [Nucleotide transport and metabolism]
- PSPTO_4499: YhbY family RNA-binding protein [Translation, ribosomal structure and biogenesis]
- fur (PSPTO_4508): ferric iron uptake transcriptional regulator [Transcription]
- PSPTO_4546: PLDc N-terminal domain-containing protein [Function unknown]
- PSPTO_RS25895: DUF1534 domain-containing protein
- rpmE (PSPTO_5136): 50S ribosomal protein L31 [Translation, ribosomal structure and biogenesis]
- PSPTO_RS27440: DUF1534 domain-containing protein
- PSPTOB0045: helix-turn-helix transcriptional regulator [Transcription]

Function: fur, ribosomal proteins (rpsT, rplS, rpmE), ribosomal modulation factor, cold shock proteins, bacterioferritin, bacterioferritin-associated ferredoxin, transposases
Category: Uncharacterized
